CDP-diacylglycerol diphosphatase activity
Escherichia coli K-12, Gene Ontology annotations

Catalysis of the reaction: CDP-diacylglycerol + H2O = a phosphatidate + CMP + 2 H+.

Identifier: GO:0008715
Synonyms: CDP-diacylglycerol pyrophosphatase activity
Parent terms: is a pyrophosphatase activity
Aspect: molecular function
Evidence codes: IDA direct assay; IEA electronic annotation

Genes annotated directly (1):
- cdh (CDP-diacylglycerol diphosphatase): enables, IDA PMID:6147353; IEA
